Organism: Saccharomyces cerevisiae S288C
Source: Gene Ontology annotations
Aspect: biological process
Evidence codes: IBA biological aspect of ancestor; IC inferred by curator; IDA direct assay; IEA electronic annotation; IGI genetic interaction; IMP mutant phenotype; IPI physical interaction; ISS sequence or structural similarity

Genes annotated directly (26):
- GPI1 (phosphatidylinositol N-acetylglucosaminyltransferase): involved in, IDA PMID:8910381; IMP PMID:8910381; IEA; IBA
- CWH43 (Cwh43p): involved in, IMP PMID:17714445; IMP PMID:17761529; IBA
- GPI14 (glycosylphosphatidylinositol-alpha 1,4 mannosyltransferase I): involved in, IDA (part of fungal-type cell wall organization) PMID:15635094; IPI with PBN1 (part of fungal-type cell wall organization) PMID:15635094; IMP (part of fungal-type cell wall organization) PMID:16134120; IEA; 1 more
- PGA1 (Pga1p): involved in, IMP PMID:17615295; IBA; IEA
- SMP3 (glycosylphosphatidylinositol-alpha 1,2 mannosyltransferase): involved in, IMP PMID:11356840; IBA; IEA
- TED1 (Ted1p): involved in, IEA; IBA
- PBN1 (Pbn1p): involved in, IMP (has input GPI14) PMID:15635094; IEA; IBA
- ARV1 (sterol homeostasis protein ARV1): involved in, IMP PMID:18287539; IBA
- MCD4 (mannose-ethanolamine phosphotransferase MCD4): involved in, IDA PMID:12023081; IMP PMID:16704983; IMP PMID:17311586; IDA PMID:35015055; 2 more
- ERI1 (Eri1p): involved in, IMP PMID:15163411; IEA
- GPI18 (GPI-anchor transamidase GPI18): involved in, IGI with UniProtKB:Q9NUD9 PMID:15623507; IGI with UniProtKB:Q9NUD9 PMID:15720390; IMP PMID:15720390; IEA; 1 more
- GPI11 (mannose-ethanolamine phosphotransferase GPI11): involved in, IMP PMID:10793139; IEA; IBA
- GPI2 (phosphatidylinositol N-acetylglucosaminyltransferase): involved in, IDA PMID:7768896; IMP PMID:7768896; IEA; IBA
- GPI15 (phosphatidylinositol N-acetylglucosaminyltransferase GPI15): involved in, IMP PMID:11746600; IEA; IBA
- DPM1 (dolichyl-phosphate beta-D-mannosyltransferase): involved in, IMP PMID:2146492
- CDC1 (putative lipid phosphatase CDC1): acts upstream of or within, IMP (occurs in Golgi medial cisterna membrane) PMID:33112703 | involved in, IGI with PER1 PMID:25165136; IGI with MCD4 PMID:25165136; IGI with BST1 PMID:25165136; IGI with GUP1 PMID:25165136; 2 more
- GUP2 (putative O-acyltransferase): involved in, IBA
- GPI10 (putative glycosylphosphatidylinositol-alpha 1,2 mannosyltransferase): involved in, IMP PMID:9759715; IBA; IEA
- GPI12 (N-acetylglucosaminylphosphatidylinositol deacetylase): involved in, IEA; ISS PMID:10085243
- GPI13 (mannose-ethanolamine phosphotransferase GPI13): involved in, IMP PMID:10793139; IMP PMID:12441642; IEA; IBA
- SPT14 (phosphatidylinositol N-acetylglucosaminyltransferase SPT14): involved in, IC PMID:10970797; IEA; IBA
- GPI19 (phosphatidylinositol N-acetylglucosaminyltransferase GPI19): involved in, IMP PMID:16278447; IEA; IBA
- PER1 (Per1p): involved in, IMP PMID:17021251; IEA
- GUP1 (O-acyltransferase): involved in, IMP PMID:16597698; IBA
- LAS21 (mannose-ethanolamine phosphotransferase LAS21): involved in, IMP PMID:10329735; IMP PMID:15452134; IEA; IBA
- GWT1 (glucosaminyl-phosphotidylinositol O-acyltransferase): involved in, IDA PMID:12714589; IEA; IBA

Genes annotated directly: involved in, IEA (5):
GAB1, GPI17, GPI16, GPI8, GAA1

GO term: GPI anchor biosynthetic process
The chemical reactions and pathways resulting in the formation of a glycosylphosphatidylinositol (GPI) anchor that attaches some membrane proteins to the lipid bilayer of the cell membrane. The phosphatidylinositol group is linked via the C-6 hydroxyl residue of inositol to a carbohydrate chain which is itself linked to the protein via an ethanolamine phosphate group, its amino group forming an amide linkage with the C-terminal carboxyl of the protein. Some GPI anchors have variants on this canonical linkage.
Identifier: GO:0006506
Synonyms: glycosylphosphatidylinositol biosynthesis; glycosylphosphatidylinositol biosynthetic process; GPI anchor anabolism; GPI anchor biosynthesis; GPI anchor formation; GPI anchor synthesis
Parent terms: is a GPI anchor metabolic process; is a glycolipid biosynthetic process; is a glycerophospholipid biosynthetic process; part of GPI anchored protein biosynthesis
